# RBM12B

Organism: Homo sapiens
Source: miEAA, miRTarBase mature

microRNAs (113):
- hsa-miR-4267
- hsa-miR-1285-5p
- hsa-miR-3190-5p
- hsa-miR-4793-3p
- hsa-miR-4458
- hsa-miR-302d-3p
- hsa-miR-2114-5p
- hsa-miR-1185-2-3p
- hsa-miR-758-3p
- hsa-miR-302e
- hsa-miR-6831-5p
- hsa-miR-20b-5p
- hsa-miR-4433a-3p
- hsa-miR-548t-5p
- hsa-miR-491-3p
- hsa-miR-10b-5p
- hsa-miR-515-5p
- hsa-miR-5695
- hsa-miR-3611
- hsa-let-7d-5p
- hsa-let-7c-5p
- hsa-miR-5588-3p
- hsa-miR-519e-5p
- hsa-miR-1-3p
- hsa-miR-7703
- hsa-miR-373-3p
- hsa-miR-508-5p
- hsa-miR-579-3p
- hsa-miR-3121-3p
- hsa-miR-4796-3p
- hsa-miR-4523
- hsa-miR-10a-5p
- hsa-miR-665
- hsa-miR-583
- hsa-let-7a-3p
- hsa-miR-590-3p
- hsa-miR-519d-5p
- hsa-let-7f-5p
- hsa-let-7e-5p
- hsa-miR-186-5p
- hsa-miR-4495
- hsa-miR-4668-5p
- hsa-miR-4666b
- hsa-miR-93-5p
- hsa-miR-1264
- hsa-miR-4768-3p
- hsa-miR-4518
- hsa-miR-4530
- hsa-miR-372-3p
- hsa-miR-4798-3p
- hsa-miR-519d-3p
- hsa-miR-3662
- hsa-miR-5692a
- hsa-miR-4435
- hsa-let-7f-2-3p
- hsa-miR-548ah-5p
- hsa-miR-766-3p
- hsa-miR-1185-1-3p
- hsa-let-7i-5p
- hsa-miR-141-5p
- hsa-let-7a-5p
- hsa-miR-17-5p
- hsa-miR-548az-5p
- hsa-miR-3163
- hsa-miR-6849-3p
- hsa-miR-3184-3p
- hsa-miR-3927-3p
- hsa-let-7f-1-3p
- hsa-miR-3609
- hsa-miR-302c-3p
- hsa-miR-106b-5p
- hsa-miR-520f-3p
- hsa-miR-20a-5p
- hsa-miR-136-5p
- hsa-miR-3664-3p
- hsa-miR-526b-3p
- hsa-miR-6512-3p
- hsa-miR-98-3p
- hsa-miR-379-5p
- hsa-miR-1266-5p
- hsa-miR-8081
- hsa-miR-98-5p
- hsa-miR-520e-3p
- hsa-miR-4695-5p
- hsa-miR-652-5p
- hsa-miR-20b-3p
- hsa-miR-520b-3p
- hsa-miR-513a-5p
- hsa-miR-520a-3p
- hsa-miR-922
- hsa-miR-486-5p
- hsa-miR-520d-3p
- hsa-miR-302b-3p
- hsa-let-7b-3p
- hsa-miR-6720-5p
- hsa-miR-6758-3p
- hsa-miR-3680-5p
- hsa-miR-4500
- hsa-miR-664b-3p
- hsa-miR-582-5p
- hsa-let-7b-5p
- hsa-miR-7977
- hsa-miR-302a-3p
- hsa-miR-600
- hsa-miR-6869-5p
- hsa-miR-586
- hsa-miR-3529-5p
- hsa-let-7g-5p
- hsa-miR-101-3p
- hsa-miR-106a-5p
- hsa-miR-520c-3p
- hsa-miR-4789-5p
- hsa-miR-26b-5p
